Organism: Drosophila melanogaster
Source: FlyEnrichr library GO Biological Process GeneRIF Predicted zscore
Set type: genes predicted for the term from their co-expression with genes already linked to it

Genes (10):
- dup (double parked)
- nito (spenito)
- Marcal1 (Marcal1)
- ADD1 (ADD domain-containing protein 1)
- Sas-4 (Spindle assembly abnormal 4)
- CoRest (CoRest)
- Cenp-C (Centromeric protein-C)
- rig (rigor mortis)
- mu2 (mutator 2)
- Klp67A (Kinesin-like protein at 67A)

Gene set: male meiosis I (GO:0007141)
